Civettictis civetta: curated Gene Ontology annotations
Source: UniProt-GOA
Evidence codes: ISS sequence or structural similarity

NADH dehydrogenase (ubiquinone) activity (molecular function, GO:0008137)
- MT-ND2 (NADH-ubiquinone oxidoreductase chain 2): enables, ISS

mitochondrial inner membrane (cellular component, GO:0005743)
- MT-CYB (Cytochrome b): located in, ISS
- MT-ND2: located in, ISS

mitochondrial electron transport, NADH to ubiquinone (biological process, GO:0006120)
- MT-ND2: involved in, ISS

mitochondrial respiratory chain complex I assembly (biological process, GO:0032981)
- MT-ND2: involved in, ISS
